Organism: Rattus norvegicus
Source: miEAA, KEGG mature

microRNAs (18):
rno-let-7a-5p rno-miR-133a-3p rno-miR-133b-3p rno-miR-146a-5p rno-miR-16-5p rno-miR-18a-5p rno-miR-200a-3p rno-miR-21-5p rno-miR-26b-5p rno-miR-29a-3p rno-miR-30b-5p rno-miR-30c-5p rno-miR-322-5p rno-miR-34a-5p rno-miR-378a-3p rno-miR-494-3p rno-miR-98-5p rno-miR-99a-5p

microRNA set: Hippo signaling pathway
